Organism: Rattus norvegicus
Source: miEAA, miRWalk Pathways mature

microRNAs (1):
rno-miR-24-3p

microRNA set: P05918 p38 MAPK pathway
